Organism: Homo sapiens
Source: Harmonizome dataset CTD Gene-Chemical Interactions
Set type: chemical
Association: gene-chemical associations by manual literature curation
Measurement: association by literature curation

Genes (3):
- CYP1A2 (cytochrome P450 family 1 subfamily A member 2)
- CYP1A1 (cytochrome P450 family 1 subfamily A member 1)
- RORC (RAR related orphan receptor C)

Gene set: azoxystrobin
An aryloxypyrimidine having a 4,6-diphenoxypyrimidine skeleton in which one of the phenyl rings is cyano-substituted at C-2 and the other carries a 2-methoxy-1-(methoxycarbonyl)vinyl substituent, also at C-2. An inhibitor of mitochondrial respiration by blocking electron transfer between cytochromes b and c1, it is used widely as a fungicide in agriculture. (Chemical Entities of Biological Interest Ontology, CHEBI_40909)
Link: http://ctdbase.org/detail.go?type=chem&acc=C087670
